Organism: Homo sapiens
Source: Harmonizome dataset WikiPathways Pathways 2024
Set type: pathway
Association: protein-pathway associations from curated pathways
Measurement: association by literature curation

Genes (26):
HK1, PGM1, PGM2, PGM3, PGM5, UGDH, UGP2, UGT1A1, UGT1A10, UGT1A3, UGT1A4, UGT1A5, UGT1A6, UGT1A7, UGT1A8, UGT1A9, UGT2A1, UGT2A2, UGT2A3, UGT2B10, UGT2B11, UGT2B15, UGT2B17, UGT2B28, UGT2B4,
UGT2B7

Gene list: Glucuronidation
Link: https://www.wikipathways.org/pathways/WP698.html
